phospholipid remodeling (phosphatidylcholine)
Saccharomyces cerevisiae, YeastCyc, ConsensusPathDB

Genes (4):
- LRO1 (phospholipid:diacylglycerol acyltransferase)
- TGL4 (triacylglycerol lipase)
- TAZ1 (lysophosphatidylcholine acyltransferase)
- ALE1 (lysophospholipid acyltransferase)
